microRNA set: CUCCAUU
Species: Rattus norvegicus
Database: miEAA, miRBase Seed family mature

microRNAs (1):
rno-miR-136-5p
